Organism: Homo sapiens
Source: KEA3, NetworKIN library
Content: substrates predicted by NetworKIN

Predicted substrates (532):
ABI1, ABL2, ABLIM1, AC012652.1, ACAP1, ACIN1, ACTA1, ACTA2, ACTB, ACTG1, ADAM9, ADCY2, ADCY6, ADD2, ADRA1B, ADRA2A, ADRB1, ADRB2, AGAP2, AGPAT2, AGTR1, AHR, AKAP12, AKT1, AKT3,
ALK, ANXA1, AP003355.2, APC, APP, APPL1, AR, ARAF, ARF1, ARHGDIA, ARHGEF7, ASAP1, AURKA, BAD, BASP1, BCAR1, BCAR3, BCL2, BCL2L1, BCL2L11, BCL2L2, BCR, BDKRB2, BID, BLM,
BLNK, BRAF, BRCA1, BRCA2, BTG2, BTK, C1QBP, CABIN1, CAMK2B, CAMK2D, CAMK4, CARD11, CASP2, CASP3, CASP6, CASP8, CASP9, CASR, CAV1, CCKAR, CCKBR, CCND1, CCR1, CCR7, CD247,
CD2AP, CD3G, CD4, CD44, CDC25C, CDC37, CDCP1, CDH1, CDH5, CDK5, CDK7, CEACAM1, CEBPB, CFLAR, CFTR, CHAT, CIITA, CLDN1, CNP, COL3A1, COL5A3, COP1, CREB1, CREBBP, CRK,
CRKL, CSK, CSNK2A1, CTNNA1, CTNNB1, CTNND1, CTTN, CUX1, CXCR2, CYBA, CYP3A4, CYP3A5, CYTH1, DAB2, DAPP1, DDX5, DGKD, DGKG, DGKI, DLGAP3, DNAJA3, DNM1, DNM2, DOCK1, DOK1,
DPYSL2, DUSP6, DYRK2, E2F1, EDNRA, EEF1A1, EGFR, EIF2AK2, EIF2S1, EIF6, ELK1, ELMO1, ENSP00000400259, EP300, EPB41L1, EPHA2, EPHA3, EPHA4, EPHA5, EPS8, ERBB2, ESR1, ESRRA, ETV6, EWSR1,
EZR, F11R, F2R, FANCC, FARP2, FER, FGF2, FLT1, FOXO1, FOXO3, FOXP1, FPR2, FYB1, FYN, GAB2, GABRA1, GAPDH, GATA1, GBA1, GFAP, GIT2, GJA1, GLI2, GNA12, GNA13,
GNA15, GNAI2, GNAQ, GNAZ, GNG12, GPRC6A, GRB10, GRB2, GRIA1, GRIA2, GRIA4, GRIN2A, GRIN2B, GRK2, GRK5, GRM1, GRM5, GRM7, GSK3A, HABP4, HDAC1, HDAC2, HDAC4, HES1, HNF4A,
HRAS, HSF1, HSP90AA1, HSP90AB1, HSPA9, HSPB1, IBTK, ICAM1, IFIT3, IFNB1, IGF1R, IKBKB, IKBKG, IL2RA, IL6ST, IMPA1, ING1, INSR, IQGAP1, IRF3, IRS1, IRS2, ITGA4, ITGB2, ITGB3,
ITGB4, ITGB7, ITPKA, ITPR2, ITPR3, ITSN1, JAK1, JAK2, JUN, JUNB, JUP, KCNA2, KCNJ1, KCNJ4, KHDRBS1, KIR3DL1, KIT, KLF5, KNG1, KSR1, LAMC2, LARP4B, LAT2, LCK, LMNA,
LMNB1, LMNB2, LPAR1, LRP2, LRRK2, LTB4R, LYN, MAP2, MAP2K1, MAP2K2, MAP2K4, MAP2K5, MAP3K1, MAP3K2, MAP3K4, MAP3K7, MAP3K8, MAPK1, MAPK10, MAPK14, MAPK3, MAPK7, MAPK8, MAPK8IP3, MAPK9,
MARCKS, MARCKSL1, MAVS, MBP, MED1, MEF2C, MEF2D, MEP1B, MMP2, MPZL1, MSN, MTOR, MYC, MYH1, MYH10, MYH13, MYH2, MYH4, MYH6, MYH7, MYH9, MYL11, MYL9, MYLK, MYOD1,
NADK, NAMPT, NCF1C, NCOA3, NCOA6, NCOR2, NDRG1, NEDD9, NF1, NFATC2, NFE2L2, NFKB2, NFKBIA, NFKBIE, NGEF, NHERF1, NKX3-1, NOS2, NOS3, NPHS1, NPM1, NR0B2, NR4A2, NRBP1, NRIP1,
NTSR1, NUCLEOLIN, NUMB, OCLN, OPRD1, OPRM1, P2RY2, PAG1, PAK2, PAK4, PARD3, PARK7, PARP1, PDE4A, PDE4D, PDGFRA, PDGFRB, PDIA3, PDK1, PDPK1, PEBP1, PHIP, PI3, PI4K2B, PIAS1,
PIK3C2A, PIK3C3, PIK3CB, PIK3CD, PIK3CG, PIK3R1, PIN1, PIP4K2A, PIP4K2B, PIP4K2C, PIP5K1B, PITPNA, PITPNM1, PKN2, PKN3, PLA2G3, PLA2G4A, PLA2G6, PLCB1, PLCB2, PLCB3, PLCD3, PLD1, PLD2, PLEK,
PLG, PLK1, PLSCR3, PML, PPARA, PPARGC1A, PPM1A, PPP1R12A, PPP1R13L, PPP2R5C, PPP3CA, PRKAA2, PRKCA, PRKCD, PRKCE, PRKCG, PRKCH, PRKCQ, PRKCZ, PRKD1, PRKDC, PRKN, PRL, PSEN1, PSMA6,
PTDSS1, PTEN, PTGS2, PTK2B, PTPN1, PTPN12, PTPN22, PTPN3, PTPRJ, PUS3, PXN, RACGAP1, RACK1, RAD51, RAF1, RALA, RANBP9, RARA, RASGRP1, RASGRP3, RB1, RBCK1, RELA, RHO, RHOA,
RHOD, RHOQ, RICTOR, RIN2, RIPK1, ROCK2, RPL13A, RPS20, RPS6KA3, RPS6KA4, RPS6KB1, RPS6KB2, RPS9, RPTOR, RRAS2, RUNX2, RUVBL2, S1PR1, SDC2, SDC4, SDCBP, SETD2, SFN, SH2D1A, SH3BP5,
SH3KBP1, SHCBP1, SIAH1, SIK2, SIRPA, SIRT1, SKP2, SLC6A3, SMAD1, SMAD2, SNCA, SNCAIP, SOCS6, SOS1, SOX9, SP1, SPN, SPRY2, SPTBN1, SQSTM1, SRC, SRPRA, SSH1, SSTR2, STAT1,
STAT3, STAT6, STK11, STK39, STK4, SUCLA2, SUFU, SUPT7L, SYK, SYN1, TAGLN, TARDBP, TERF2IP, TERT, TGFB1I1, TGFBR1, THRB, TIAM1, TJP1, TJP3, TLR4, TLR5, TNFAIP3, TNNI3, TNS1,
TOP1, TOP2A, TOPORS, TP53, TP53BP1, TP53I3, TPPP, TRAF1, TRAF2, TRAF7, TRPC3, TRPC6, TRPV1, TRPV6, TYK2, UBTF, USP39, VAMP1, VAV2, VCL, VDR, VIM, VRK1, VTN, WEE1,
WIPF1, WRN, YES1, YWHAB, YWHAH, YWHAZ, ZAP70

Kinase: PKCdelta (protein kinase C delta)
